microRNA set: GO0021696 cerebellar cortex morphogenesis
Species: Homo sapiens
Database: miEAA, miRWalk GO mature

microRNAs (18):
hsa-miR-1-3p, hsa-miR-125b-5p, hsa-miR-132-3p, hsa-miR-155-5p, hsa-miR-193b-3p, hsa-miR-222-3p, hsa-miR-26b-5p, hsa-miR-30a-5p, hsa-miR-30b-5p, hsa-miR-30e-5p, hsa-miR-31-5p, hsa-miR-324-5p, hsa-miR-326, hsa-miR-331-3p, hsa-miR-335-5p, hsa-miR-338-3p, hsa-miR-484, hsa-miR-615-3p
